resistance to chemicals: decreased (fluphenazine)
Candida albicans SC5314, Candida Genome Database phenotype annotations

Parent terms: is a resistance to chemicals: decreased

Genes whose perturbation gives this phenotype (7):
- CAS5 (Cas5p): null, homozygous diploid, systematic mutation set, severely sensitive PMID:20041210
- CMP1 (calcineurin catalytic subunit A): null, homozygous diploid, classical genetics PMID:12753189
- UPC2 (Upc2p): null, homozygous diploid, classical genetics PMID:15855491
- TAC1 (Tac1p): null, homozygous diploid, classical genetics PMID:15590837
- ERG3 (C-5 sterol desaturase): null, homozygous diploid, classical genetics PMID:12878497
- ERG24 (delta(14)-sterol reductase): null, homozygous diploid, classical genetics PMID:11897574
- CDR1 (ATP-binding cassette multidrug transporter): null, homozygous diploid, classical genetics PMID:8891134
